# abnormal blood-cerebrospinal fluid barrier function

Organism: Rattus norvegicus
Source: Rat Genome Database, Mammalian Phenotype annotations

anomaly in the function of the group of barriers and transport systems in the choroid plexus located in the lateral, third, and fourth brain ventricles that controls the entrance of substances into the cerebrospinal fluid from the blood

Genes whose perturbation gives this phenotype (1):
- Tmem67 (transmembrane protein 67): PMID:30705305

Identifier: MP:0006088
Synonyms: abnormal blood-CSF barrier
Parent terms: is a abnormal blood vessel physiology; is a abnormal nervous system physiology
